microRNA set: presynaptic cytoskeleton (GO:0099569)
Species: Homo sapiens
Database: miEAA, GO Annotations indirect mature

microRNAs (13):
hsa-miR-215-3p, hsa-miR-377-3p, hsa-miR-4477b, hsa-miR-4725-5p, hsa-miR-4786-3p, hsa-miR-651-3p, hsa-miR-671-5p, hsa-miR-6773-3p, hsa-miR-6817-3p, hsa-miR-6873-3p, hsa-miR-7110-3p, hsa-miR-7856-5p, hsa-miR-8485
